Lymphoma_Sriuranpong04_170genes
Homo sapiens, GeneSigDB

Supplemental Table 3. List of genes differentially expressed in metaplastic and displastic lesions (R) and carcinoma (T).

Tissue: Lymphoma
Study organism: Human
Platform: Incyte Genomics
Source paper: PMID 15297395, SuppTable31

Genes (115):
- BIRC3 (baculoviral IAP repeat containing 3)
- GNG4 (G protein subunit gamma 4)
- NEIL1 (nei like DNA glycosylase 1)
- GALE (UDP-galactose-4-epimerase)
- LILRB5 (leukocyte immunoglobulin like receptor B5)
- LMO7 (LIM domain 7)
- EMP1 (epithelial membrane protein 1)
- TBC1D4 (TBC1 domain family member 4)
- RGS16 (regulator of G protein signaling 16)
- ANXA2 (annexin A2)
- STATH (statherin)
- LMO2 (LIM domain only 2)
- ATP10B (ATPase phospholipid transporting 10B (putative))
- PER3 (period circadian regulator 3)
- ATOSB (atos homolog B)
- GPX2 (glutathione peroxidase 2)
- KRT4 (keratin 4)
- RBM15 (RNA binding motif protein 15)
- ZNF185 (zinc finger protein 185 with LIM domain)
- KLK10 (kallikrein related peptidase 10)
- HS3ST1 (heparan sulfate-glucosamine 3-sulfotransferase 1)
- TGM1 (transglutaminase 1)
- CENPA (centromere protein A)
- F2RL1 (F2R like trypsin receptor 1)
- HMGN4 (high mobility group nucleosomal binding domain 4)
- FUT3 (fucosyltransferase 3 (Lewis blood group))
- MUC1 (mucin 1, cell surface associated)
- INPP4B (inositol polyphosphate-4-phosphatase type II B)
- ELF3 (E74 like ETS transcription factor 3)
- HRH1 (histamine receptor H1)
- LBR (lamin B receptor)
- UPK1B (uroplakin 1B)
- EPHA2 (EPH receptor A2)
- TACSTD2 (tumor associated calcium signal transducer 2)
- TRNP1 (TMF1 regulated nuclear protein 1)
- MAOA (monoamine oxidase A)
- MYO1D (myosin ID)
- PPARD (peroxisome proliferator activated receptor delta)
- EED (embryonic ectoderm development)
- DPYD (dihydropyrimidine dehydrogenase)
- BBS2 (Bardet-Biedl syndrome 2)
- SCNN1A (sodium channel epithelial 1 subunit alpha)
- CFB (complement factor B)
- H1-2 (H1.2 linker histone, cluster member)
- S100P (S100 calcium binding protein P)
- ANXA1 (annexin A1)
- SELENOP (selenoprotein P)
- APOD (apolipoprotein D)
- POGZ (pogo transposable element derived with ZNF domain)
- PTK6 (protein tyrosine kinase 6)
- PTPRU (protein tyrosine phosphatase receptor type U)
- F3 (coagulation factor III, tissue factor)
- SLC1A1 (solute carrier family 1 member 1)
- ARL4D (ARF like GTPase 4D)
- DAPP1 (dual adaptor of phosphotyrosine and 3-phosphoinositides 1)
- TSPAN1 (tetraspanin 1)
- AGR2 (anterior gradient 2, protein disulphide isomerase family member)
- KRT7 (keratin 7)
- TGFA (transforming growth factor alpha)
- MPHOSPH9 (M-phase phosphoprotein 9)
- KLK6 (kallikrein related peptidase 6)
- NT5C2 (5'-nucleotidase, cytosolic II)
- USP14 (ubiquitin specific peptidase 14)
- KNTC1 (kinetochore associated 1)
- CLDN7 (claudin 7)
- UGT1A1 (UDP glucuronosyltransferase family 1 member A1)
- FKBP1B (FKBP prolyl isomerase 1B)
- RARB (retinoic acid receptor beta)
- LPCAT4 (lysophosphatidylcholine acyltransferase 4)
- TRIM16 (tripartite motif containing 16)
- TNFRSF21 (TNF receptor superfamily member 21)
- TMPRSS2 (transmembrane serine protease 2)
- IL1RAP (interleukin 1 receptor accessory protein)
- NALF2 (NALCN channel auxiliary factor 2)
- IL1RN (interleukin 1 receptor antagonist)
- HES1 (hes family bHLH transcription factor 1)
- PSCA (prostate stem cell antigen)
- DEFB1 (defensin beta 1)
- KLF4 (KLF transcription factor 4)
- SERPINB1 (serpin family B member 1)
- TMSB10 (thymosin beta 10)
- TMPO (thymopoietin)
- MANBA (mannosidase beta)
- ATIC (5-aminoimidazole-4-carboxamide ribonucleotide formyltransferase/IMP cyclohydrolase)
- PTPRZ1 (protein tyrosine phosphatase receptor type Z1)
- SDC2 (syndecan 2)
- OCLN (occludin)
- METTL18 (methyltransferase 18, RPL3 N3(tau)-histidine)
- SLK (STE20 like kinase)
- TRIP4 (thyroid hormone receptor interactor 4)
- ANP32A (acidic nuclear phosphoprotein 32 family member A)
- GALNT4 (polypeptide N-acetylgalactosaminyltransferase 4)
- CRABP2 (cellular retinoic acid binding protein 2)
- TNFRSF9 (TNF receptor superfamily member 9)
- EPHB3 (EPH receptor B3)
- SLPI (secretory leukocyte peptidase inhibitor)
- GALNT3 (polypeptide N-acetylgalactosaminyltransferase 3)
- PIGR (polymeric immunoglobulin receptor)
- CD59 (CD59 molecule (CD59 blood group))
- GPD1L (glycerol-3-phosphate dehydrogenase 1 like)
- MEIS3 (Meis homeobox 3)
- SIRT1 (sirtuin 1)
- PIGF (phosphatidylinositol glycan anchor biosynthesis class F)
- MGLL (monoglyceride lipase)
- CEACAM6 (CEA cell adhesion molecule 6)
- CAST (calpastatin)
- ZBTB14 (zinc finger and BTB domain containing 14)
- VCAM1 (vascular cell adhesion molecule 1)
- SERPINB2 (serpin family B member 2)
- PRSS3 (serine protease 3)
- SERPINB3 (serpin family B member 3)
- CYP24A1 (cytochrome P450 family 24 subfamily A member 1)
- EREG (epiregulin)
- PGM2L1 (phosphoglucomutase 2 like 1)
- KLK11 (kallikrein related peptidase 11)
